Organism: Caenorhabditis elegans
Source: Gene Ontology annotations
Aspect: cellular component
Evidence codes: IEA electronic annotation

Genes annotated directly (1):
- vha-8 (V-type proton ATPase subunit E): part of, IEA

Further genes annotated to more specific terms (8):
vha-18 spe-5 vha-9 vha-11 vha-15 vha-13 vha-10 vha-12

GO term: proton-transporting two-sector ATPase complex, catalytic domain
A protein complex that forms part of a proton-transporting two-sector ATPase complex and catalyzes ATP hydrolysis or synthesis. The catalytic domain (F1, V1, or A1) comprises a hexameric catalytic core and a central stalk, and is peripherally associated with the membrane when the two-sector ATPase is assembled.
Identifier: GO:0033178
Parent terms: is a membrane protein complex; part of proton-transporting two-sector ATPase complex
Child terms with annotated genes: proton-transporting V-type ATPase, V1 domain (9)
